Organism: Homo sapiens
Source: Harmonizome dataset DepMap CRISPR Gene Dependency
Set type: cell line
Association: gene-cell line associations by sensitivity of cell line to gene knockdown
Measurement: relative cell proliferation

Genes (110):
- NFATC2 (nuclear factor of activated T cells 2)
- KDELR2 (KDEL endoplasmic reticulum protein retention receptor 2)
- AHR (aryl hydrocarbon receptor)
- ARNT (aryl hydrocarbon receptor nuclear translocator)
- IPO4 (importin 4)
- UCP3 (uncoupling protein 3)
- HEATR6 (HEAT repeat containing 6)
- SFXN3 (sideroflexin 3)
- OR2A25 (olfactory receptor family 2 subfamily A member 25)
- AIP (AHR interacting HSP90 co-chaperone)
- RIT1 (Ras like without CAAX 1)
- MATCAP2 (microtubule associated tyrosine carboxypeptidase 2)
- TRPT1 (tRNA phosphotransferase 1)
- GCFC2 (GC-rich sequence DNA-binding factor 2)
- SMARCAL1 (SNF2 related chromatin remodeling annealing helicase 1)
- CLDN9 (claudin 9)
- CCDC88B (coiled-coil and HOOK domain protein 88B)
- RHOXF2 (Rhox homeobox family member 2)
- PCDHB8 (protocadherin beta 8)
- GCAT (glycine C-acetyltransferase)
- SOX10 (SRY-box transcription factor 10)
- RPS6KA4 (ribosomal protein S6 kinase A4)
- RHCE (Rh blood group CcEe antigens)
- OR2T5 (olfactory receptor family 2 subfamily T member 5)
- OR2T29 (olfactory receptor family 2 subfamily T member 29)
- NKAPD1 (NKAP domain containing 1)
- GATAD2B (GATA zinc finger domain containing 2B)
- MORC2 (MORC family CW-type zinc finger 2)
- MACROD1 (mono-ADP ribosylhydrolase 1)
- CDC42EP2 (CDC42 effector protein 2)
- EGLN1 (egl-9 family hypoxia inducible factor 1)
- TCF15 (transcription factor 15)
- SPRING1 (SREBF pathway regulator in golgi 1)
- ZNF827 (zinc finger protein 827)
- PPM1H (protein phosphatase, Mg2+/Mn2+ dependent 1H)
- COL23A1 (collagen type XXIII alpha 1 chain)
- OR2M5 (olfactory receptor family 2 subfamily M member 5)
- PAQR4 (progestin and adipoQ receptor family member 4)
- SOS1 (SOS Ras/Rac guanine nucleotide exchange factor 1)
- RAF1 (Raf-1 proto-oncogene, serine/threonine kinase)
- ZNF169 (zinc finger protein 169)
- SLC22A9 (solute carrier family 22 member 9)
- CIP2A (cellular inhibitor of PP2A)
- TCFL5 (transcription factor like 5)
- LUC7L2 (LUC7 like 2, pre-mRNA splicing factor)
- SACS (sacsin molecular chaperone)
- AASDHPPT (aminoadipate-semialdehyde dehydrogenase-phosphopantetheinyl transferase)
- PYGM (glycogen phosphorylase, muscle associated)
- ERBB2 (erb-b2 receptor tyrosine kinase 2)
- ZNF705G (zinc finger protein 705G)
- TM4SF5 (transmembrane 4 L six family member 5)
- TRMT44 (tRNA methyltransferase 44 homolog)
- KCTD17 (potassium channel tetramerization domain containing 17)
- B4GALNT4 (beta-1,4-N-acetyl-galactosaminyltransferase 4)
- LPAR1 (lysophosphatidic acid receptor 1)
- GPR137 (G protein-coupled receptor 137)
- POC1A (POC1 centriolar protein A)
- SNX15 (sorting nexin 15)
- TIGD3 (tigger transposable element derived 3)
- KCNK7 (potassium two pore domain channel subfamily K member 7)
- ERBB3 (erb-b2 receptor tyrosine kinase 3)
- TEPSIN (TEPSIN adaptor related protein complex 4 accessory protein)
- ZW10 (zw10 kinetochore protein)
- CATSPER2 (cation channel sperm associated 2)
- SDR39U1 (short chain dehydrogenase/reductase family 39U member 1)
- TFPT (TCF3 fusion partner)
- RHNO1 (RAD9-HUS1-RAD1 interacting nuclear orphan 1)
- SLC67A1 (solute carrier family 67 member 1)
- RELCH (RAB11 binding and LisH domain, coiled-coil and HEAT repeat containing)
- SOCS3 (suppressor of cytokine signaling 3)
- SPATS2 (spermatogenesis associated serine rich 2)
- TESMIN (testis expressed metallothionein like protein)
- MRI1 (methylthioribose-1-phosphate isomerase 1)
- SHOC2 (SHOC2 leucine rich repeat scaffold protein)
- NAALADL1 (N-acetylated alpha-linked acidic dipeptidase like 1)
- OR11L1 (olfactory receptor family 11 subfamily L member 1)
- LCK (LCK proto-oncogene, Src family tyrosine kinase)
- DSCC1 (DNA replication and sister chromatid cohesion 1)
- CTSF (cathepsin F)
- PPP2R5B (protein phosphatase 2 regulatory subunit B'beta)
- PYCR1 (pyrroline-5-carboxylate reductase 1)
- DCAF12L2 (DDB1 and CUL4 associated factor 12 like 2)
- CHP1 (calcineurin like EF-hand protein 1)
- BCAT2 (branched chain amino acid transaminase 2)
- SPANXB1 (SPANX family member B1)
- ZEB2 (zinc finger E-box binding homeobox 2)
- NANOGNB (NANOG neighbor homeobox)
- DDX19A (DEAD-box helicase 19A)
- GNS (glucosamine (N-acetyl)-6-sulfatase)
- C12orf56 (chromosome 12 open reading frame 56)
- TIMM8A (translocase of inner mitochondrial membrane 8A)
- FBXO42 (F-box protein 42)
- DPH2 (diphthamide biosynthesis 2)
- CEP55 (centrosomal protein 55)
- SLC44A4 (solute carrier family 44 member 4)
- OR13C9 (olfactory receptor family 13 subfamily C member 9)
- BAMBI (BMP and activin membrane bound inhibitor)
- CDC42BPG (CDC42 binding protein kinase gamma)
- RHOXF2B (Rhox homeobox family member 2B)
- CCL18 (C-C motif chemokine ligand 18)
- CCS (copper chaperone for superoxide dismutase)
- C1QTNF9 (C1q and TNF related 9)
- CEBPA (CCAAT enhancer binding protein alpha)
- ZNF589 (zinc finger protein 589)
- FKBP2 (FKBP prolyl isomerase 2)
- BAX (BCL2 associated X, apoptosis regulator)
- SKIC2 (SKI2 subunit of superkiller complex)
- PTCHD4 (patched domain containing 4)
- RBMS3 (RNA binding motif single stranded interacting protein 3)
- ADAM8 (ADAM metallopeptidase domain 8)

Gene set: LN229
Glioblastoma cell line (Cancer Dependency Map)
Link: https://depmap.org/portal/cell_line/ACH-000595
